# development of primary male sexual characteristics

Organism: Danio rerio
Source: ZFIN single-gene phenotypes, by affected structure or process
Aspect: biological process

The process whose specific outcome is the progression of the primary male sexual characteristics over time, from their formation to the mature structures. The primary male sexual characteristics are the testes, and they develop in response to sex hormone secretion.

Genes whose perturbation gives this phenotype (1):
- amh (anti-Mullerian hormone): (process quality) amh<ihb398/ihb398> (AB) ZDB-PUB-170913-7; (process quality) amh<ihb397/ihb397> (AB) ZDB-PUB-170913-7

Further genes annotated to more specific terms (7):
- cyp11a1.2 (cytochrome P450 family 11 subfamily A member 1, tandem duplicate 2)
- cyp11c1 (cytochrome P450, family 11, subfamily C, polypeptide 1)
- cyp19a1a (cytochrome P450 family 19 subfamily A member 1a)
- dmrt1 (doublesex and mab-3 related transcription factor 1)
- dnd1 (DND microRNA-mediated repression inhibitor 1)
- foxp3a (forkhead box P3a)
- gh1 (growth hormone 1)

Identifier: GO:0046546
Parent terms: is a development of primary sexual characteristics; part of male sex differentiation
Child terms with annotated genes: male gonad development (8)
